# anterior/posterior axis specification

Organism: Drosophila melanogaster
Source: Gene Ontology annotations
Aspect: biological process
Evidence codes: IBA biological aspect of ancestor; IMP mutant phenotype; TAS traceable author statement

The establishment, maintenance and elaboration of the anterior/posterior axis. The anterior-posterior axis is defined by a line that runs from the head or mouth of an organism to the tail or opposite end of the organism.

Genes annotated directly (17):
- Psc (Posterior sex combs): involved in, IMP PMID:1350533
- hb (hunchback): involved in, IMP PMID:10644409
- Antp (Antennapedia): involved in, IMP PMID:3821869; TAS PMID:6330741
- pk (prickle): involved in, IMP PMID:12015986
- esc (extra sexcombs): involved in, IMP PMID:1350533
- Asx (Additional sex combs): involved in, IMP PMID:1350533
- Sce (Sex combs extra): involved in, IMP PMID:1350533
- pho (pleiohomeotic): involved in, IMP PMID:1350533
- ph-p (polyhomeotic proximal): involved in, IMP PMID:1350533
- Scm (Sex comb on midleg): involved in, IMP PMID:1350533
- Pcl (Polycomblike): involved in, IMP PMID:1350533
- cad (caudal): involved in, IBA
- gt (giant): involved in, IMP PMID:10644409
- Pc (Polycomb): involved in, IMP PMID:1350533
- aos (argos): involved in, IMP PMID:10570469
- bcd (bicoid): involved in, TAS PMID:12867048
- E(z) (Enhancer of zeste): involved in, IMP PMID:1350533

Further genes annotated to more specific terms (111):
aPKC, armi, asun, aub, baz, bic, bowl, bru1, btz, capu, CG7483, Chc, chic, cic, clos, cnk, CSN5, csul, csw, cuff, DCP1, DCP2, DCTN2-p50, Dg, didum,
dlg1, dos, Dsor1, egl, exu, fs(1)h, fs(1)K10, fs(1)M3, fs(1)N, Ge-1, glo, Grip128, Grip75, grk, gus, Hrb27C, Hsp83, IKKepsilon, jvl, Khc, kni, Kots, Kr, ksr, l(2)gl,
lic, lost, lsn, mael, mago, MED31, Mer, mir-184, mira, Mkrn1, Moe, mon2, msps, mus301, nanos, oc, orb, osk, papi, par-1, Pat1, Pka-C1, psq, pum, qin,
Rab6, Raf, Ras85D, RasGAP1, Rbsn-5, rl, rump, sax, scrib, Shc, slp1, SmD3, smg, spir, spn-A, spn-B, spn-D, spn-E, spn-F, sqd, sqh, Sry-delta, stau, swa, tej,
tll, Tm1, tor, trk, tsl, tsu, tud, vas, vls, Vps25, Vps36

Identifier: GO:0009948
Parent terms: is a axis specification; part of anterior/posterior pattern specification
Child terms with annotated genes: oocyte anterior/posterior axis specification (73); anterior/posterior axis specification, embryo (107); polarity specification of anterior/posterior axis (5); intracellular mRNA localization involved in anterior/posterior axis specification (44)
